# ligand-gated monoatomic ion channel activity

Organism: Xenopus tropicalis
Source: Gene Ontology annotations
Aspect: molecular function
Evidence codes: IBA biological aspect of ancestor; IEA electronic annotation

Enables the transmembrane transfer of an ion by a channel that opens when a specific ligand has been bound by the channel complex or one of its constituent parts.

Genes annotated directly (1):
- grin1 (glutamate ionotropic receptor NMDA type subunit 1): enables, IEA; IBA

Genes annotated directly: enables, IEA (26):
- gabrb1 (gamma-aminobutyric acid (GABA) A receptor, beta 1)
- gabrb2 (gamma-aminobutyric acid type A receptor beta2 subunit)
- gabrb3 (gamma-aminobutyric acid (GABA) A receptor, beta 3)
- gria1 (glutamate receptor, ionotropic, AMPA 1)
- gria2 (glutamate receptor, ionotropic, AMPA 2)
- gria3 (glutamate receptor, ionotropic, AMPA 3)
- gria4 (glutamate receptor, ionotropic, AMPA 4)
- grid1 (glutamate receptor, ionotropic, delta 1)
- grid2 (glutamate receptor, ionotropic, delta 2)
- grik1 (glutamate receptor, ionotropic, kainate 1)
- grik2 (glutamate receptor, ionotropic, kainate 2)
- grik3 (glutamate receptor, ionotropic, kainate 3)
- grik4 (glutamate receptor, ionotropic, kainate 4)
- grik5 (glutamate receptor, ionotropic, kainate 5)
- grik5l (glutamate ionotropic receptor kainate type subunit 5 like)
- grin2a (glutamate receptor, ionotropic, N-methyl D-aspartate 2A)
- grin2b (glutamate receptor, ionotropic, N-methyl D-aspartate 2B)
- grin2c (glutamate receptor, ionotropic, N-methyl D-aspartate 2C)
- grin2d (glutamate receptor, ionotropic, N-methyl D-aspartate 2D)
- grin3a (glutamate receptor, ionotropic, N-methyl-D-aspartate 3A)
- grin3b (glutamate receptor, ionotropic, N-methyl-D-aspartate 3B)
- htr3a (5-hydroxytryptamine (serotonin) receptor 3A, ionotropic)
- htr3b (5-hydroxytryptamine (serotonin) receptor 3B, ionotropic)
- LOC100496398 (gamma-aminobutyric acid type A receptor subunit theta)
- p2rx4 (purinergic receptor P2X, ligand gated ion channel, 4)
- p2rx5 (purinergic receptor P2X, ligand gated ion channel, 5)

Further genes annotated to more specific terms (139):
ano1 ano10 ano2 ano6 asic1 asic2 asic4 asic5 cftr chrna1 chrna1.2 chrna10 chrna2 chrna3l chrna4 chrna5 chrna6 chrna7 chrna9 chrnb1 chrnb2 chrnb3 chrnb4 chrnd chrne
chrng clca1 clca1.2 clca1.3 clca2 clca4 cnga1 cnga2 cnga3 cnga4 cngb1 cngb3 dedd2 gabra1 gabra2 gabra3 gabra5 gabra6 gabrd gabrg2 gabrg3 gabrp gabrr1 gabrr3 gabrr4
glra1 glra2 glra3 glrb htr3ala htr3alb itpr1 itpr2 itpr3 kcnh2 kcnh3 kcnh6 kcnh7 kcnj1 kcnj10 kcnj11 kcnj12 kcnj13 kcnj14 kcnj15 kcnj16 kcnj2 kcnj20 kcnj22 kcnj3
kcnj4 kcnj5 kcnj6 kcnj8 kcnj9 kcnma1 kcnmb1 kcnmb2 kcnmb3 kcnmb4 kcnn1 kcnn2 kcnn3 kcnn4 kcnt1 kcnt2 kcnt2l LOC100486148 LOC100487782 LOC100489771 LOC100492899 LOC100494266 LOC100495085 LOC100497753 LOC101730557
LOC101731449 LOC101731452 LOC101732933 LOC101735178 LOC108644721 LOC116410223 LOC116410385 LOC116410948 LOC116411522 mcoln1 mcoln2 mcoln3 p2rx1 p2rx2 p2rx6 p2rx7 p2rx7.2 pacc1 pkd2l1 ryr1 ryr3 scnn1a scnn1b scnn1d scnn1g
scnn1gl tmem63a tmem63b tmem63c tpcn1 tpcn2 trpm2 trpm2l trpm4 trpm8 ttyh1 ttyh2 ttyh3 XB5799637

Identifier: GO:0015276
Parent terms: is a monoatomic ion channel activity; is a ligand-gated channel activity
Child terms with annotated genes: intracellularly ligand-gated monoatomic ion channel activity (17); extracellular ligand-gated monoatomic ion channel activity (77); cyclic nucleotide-activated monoatomic ion channel activity (6); ligand-gated monoatomic cation channel activity (113); ligand-gated monoatomic anion channel activity (20); pH-gated monoatomic ion channel activity (3)
